GO term: receptor recycling
Species: Candida albicans SC5314
Database: Gene Ontology annotations
Description: The process that results in the return of receptor molecules to an active state and an active cellular location after they have been stimulated by a ligand. An active state is when the receptor is ready to receive a signal.
Identifier: GO:0001881
Parent terms: is a receptor metabolic process
Child terms with annotated genes: protein import into peroxisome matrix, receptor recycling (3)
Aspect: biological process
Evidence codes: IBA biological aspect of ancestor

Genes annotated directly (1):
- BOI2 (Boi2p): involved in, IBA

Further genes annotated to more specific terms (3):
- PEX1 (AAA family ATPase peroxin 1)
- PEX4 (E2 ubiquitin-protein ligase peroxin 4)
- PEX6 (AAA family ATPase peroxin 6)
